# cAMP-dependent protein kinase inhibitor activity

Organism: Danio rerio
Source: Gene Ontology annotations
Aspect: molecular function
Evidence codes: IBA biological aspect of ancestor; IEA electronic annotation

Binds to and stops, prevents or reduces the activity of a cAMP-dependent protein kinase.

Genes annotated directly (6):
- pkia (cAMP-dependent protein kinase inhibitor alpha): enables, IEA; IBA
- pkib (protein kinase (cAMP-dependent, catalytic) inhibitor beta): enables, IEA; IBA
- pkig (protein kinase (cAMP-dependent, catalytic) inhibitor gamma): enables, IEA; IBA
- prkar1aa (protein kinase, cAMP-dependent, regulatory, type I, alpha (tissue specific extinguisher 1) a): enables, IBA
- prkar2aa (protein kinase, cAMP-dependent, regulatory, type II, alpha A): enables, IBA
- prkar2b (protein kinase, cAMP-dependent, regulatory, type II, beta): enables, IBA

Identifier: GO:0004862
Parent terms: is a cAMP-dependent protein kinase regulator activity; is a protein serine/threonine kinase inhibitor activity
